# polyphosphate metabolic process (GO:0006797)

Organism: Saccharomyces cerevisiae
Source: YeastEnrichr library GO Biological Process 2018
Set type: genes annotated to a Gene Ontology biological process

Genes (13):
- VTC3 (vacuolar transporter chaperone)
- VPH1 (H(+)-transporting V0 sector ATPase subunit a)
- VTC4 (Vtc4p)
- PPN1 (endopolyphosphatase)
- DDP1 (polyphosphatase DDP1)
- PPX1 (exopolyphosphatase)
- PHO91 (Pho91p)
- VTC1 (Vtc1p)
- VTC2 (vacuolar transporter chaperone)
- PHO87 (SPX domain-containing inorganic phosphate transporter)
- PHO84 (phosphate transporter PHO84)
- VTC5 (Vtc5p)
- PHO90 (SPX domain-containing inorganic phosphate transporter)
